# congenital disorder of glycosylation In

Organism: Caenorhabditis elegans
Source: Alliance of Genome Resources disease annotations
Evidence codes: IEA electronic annotation

A congenital disorder of glycosylation I that is characterized by poorly coordinated suck resulting in difficulty feeding and failure to thrive, myoclonic jerks with hypotonia and brisk reflexes progressing to a seizure disorder, roving eyes, developmental delay, poor to absent visual contact, and sensorineural hearing loss and has material basis in homozygous or compound heterozygous mutation in the RFT1 gene on chromosome 3p21.

Associated genes (1):
- rfth-1 (Man(5)GlcNAc(2)-PP-dolichol translocation protein RFT1): implicated via orthology, IEA based on RFT1 (Hsa)

Identifier: DOID:0080566
Synonyms: CDG1N; CDG In; CDGIn; congenital disorder of glycosylation 1n; congenital disorder of glycosylation, type 1N; congenital disorder of glycosylation, type In
Parent terms: is a congenital disorder of glycosylation type I; is a autosomal recessive disease
